# gonadotropin hormone-releasing hormone activity

Organism: Xenopus tropicalis
Source: Gene Ontology annotations
Aspect: molecular function
Evidence codes: IEA electronic annotation

The action characteristic of gonadotropin hormone-releasing hormone (GnRH), any of a family of decapeptide amide hormones that are released by the hypothalamus in response to neural and/or chemical stimuli. In at least mammals, upon receptor binding, GnRH causes the release of follicle-stimulating hormone (FSH) and luteinizing hormone (LH) by the anterior pituitary.

Genes annotated directly (1):
- gnrh1 (gonadotropin releasing hormone 1): enables, IEA

Identifier: GO:0005183
Synonyms: GnRH activity; gonadotrophin hormone-releasing hormone activity; LH/FSH-RF; LHRH activity; luteinizing hormone-releasing factor activity; luteinizing hormone-releasing hormone activity
Parent terms: is a hormone activity
